Organism: Homo sapiens
Source: Harmonizome dataset HPO Gene-Disease Associations
Set type: phenotype
Association: gene-phenotype associations by mapping disease genes to disease phenotypes
Measurement: association by data aggregation

Genes (25):
- PTH1R (parathyroid hormone 1 receptor)
- KIF22 (kinesin family member 22)
- TCIRG1 (T cell immune regulator 1, ATPase H+ transporting V0 subunit a3)
- TRPV4 (transient receptor potential cation channel subfamily V member 4)
- B3GALT6 (beta-1,3-galactosyltransferase 6)
- SH3PXD2B (SH3 and PX domains 2B)
- NPR2 (natriuretic peptide receptor 2)
- RUNX2 (RUNX family transcription factor 2)
- MMP13 (matrix metallopeptidase 13)
- COL11A2 (collagen type XI alpha 2 chain)
- LIFR (LIF receptor subunit alpha)
- COL2A1 (collagen type II alpha 1 chain)
- GJA1 (gap junction protein alpha 1)
- LBR (lamin B receptor)
- PCNT (pericentrin)
- FLNA (filamin A)
- PEX7 (peroxisomal biogenesis factor 7)
- TFAP2A (transcription factor AP-2 alpha)
- FGFR3 (fibroblast growth factor receptor 3)
- PTDSS1 (phosphatidylserine synthase 1)
- EZH2 (enhancer of zeste 2 polycomb repressive complex 2 subunit)
- RMRP (RNA component of mitochondrial RNA processing endoribonuclease)
- FAM111A (FAM111 trypsin like peptidase A)
- ERCC1 (ERCC excision repair 1, endonuclease non-catalytic subunit)
- DDR2 (discoidin domain receptor tyrosine kinase 2)

Set: flared metaphysis
The presence of a splayed (i.e.,flared) metaphyseal segment of one or more long bones. (Human Phenotype Ontology, HP_0003015)
Link: http://compbio.charite.de/hpoweb/showterm?id=HP:0003015
